Organism: Dictyostelium discoideum
Source: Gene Ontology annotations
Aspect: biological process
Evidence codes: IMP mutant phenotype

Genes annotated directly (1):
- mhcA (myosin II heavy chain): involved in, IMP PMID:15894626

GO term: contractile actin filament bundle assembly
Assembly of actin filament bundles in which the filaments are loosely packed (approximately 30-60 nm apart) and arranged with opposing polarities; the loose packing allows myosin (usually myosin-II) to enter the bundle.
Identifier: GO:0030038
Parent terms: is a actin filament bundle assembly
